Organism: Homo sapiens
Source: Harmonizome dataset NURSA Protein Complexes
Set type: protein complex
Association: protein-protein complex associations by identification of protein in complex recovered using IP-MS
Measurement: protein complex by immuno-precipitation followed by mass spectrometry

Genes (38):
FLNA, TUBB2A, PLS1, TUBB6, DNAJB1, BAG2, SLCO1A2, ODF2, HSPA8, CEP170, HSPA2, TUBB, HSPA6, DNAJB4, SYT3, STIP1, PARP1, STXBP2, HNRNPK, TUBA3E, HROB, VIM, DSG1, PCBP2, UBQLN4,
RAD51, GTF2I, HSPA1B, NAT10, HNRNPH1, MATR3, HSP90AB1, DNAH3, RAPGEF3, HSPA5, RCN1, NUMA1, LMNA

Gene list: EPI-2610-1 (BAG2)
